PCP2 (Homo sapiens): relations recorded in curated interaction databases

PCP2 interacts with BAG3 (BioGRID) [PMID 23824909]; CENPM (IntAct/BioGRID) [PMID 28514442]; CST9 (IntAct/BioGRID) [PMID 28514442, 33961781]; GNAI1 (IntAct/BioGRID) [PMID 32296183]; GNAI2 (IntAct/BioGRID) [PMID 32296183]; GNAI3 (IntAct/BioGRID) [PMID 26186194, 28514442, 32296183]; HSD17B3 (IntAct/BioGRID) [PMID 28514442]; MEOX1 (IntAct/BioGRID) [PMID 32296183]; RNASE2 (IntAct/BioGRID) [PMID 28514442]; SPANXN3 (BioGRID) [PMID 33961781]; TMEM38A (IntAct/BioGRID) [PMID 26186194, 28514442, 33961781]; VPS28 (IntAct/BioGRID) [PMID 28514442, 33961781].